PID_TCR_PATHWAY
Rattus norvegicus, MSigDB C2, Enrichment Map gene sets

Note: members projected from human orthologs

Genes (60):
- Akt1 (AKT serine/threonine kinase 1)
- Bcl10 (BCL10, immune signaling adaptor)
- Cbl (Cbl proto-oncogene)
- Cd247 (Cd247 molecule)
- Cd28 (Cd28 molecule)
- Cd3d (CD3 delta subunit of T-cell receptor complex)
- Cd3e (CD3 epsilon subunit of T-cell receptor complex)
- Cd3g (CD3 gamma subunit of T-cell receptor complex)
- Cd4 (Cd4 molecule)
- Cd80 (Cd80 molecule)
- Cd86 (CD86 molecule)
- Chuk (component of inhibitor of nuclear factor kappa B kinase complex)
- Csk (C-terminal Src kinase)
- Dbnl (drebrin-like)
- Flna (filamin A)
- Fyb1 (FYN binding protein 1)
- Fyn (FYN proto-oncogene, Src family tyrosine kinase)
- Gab2 (GRB2-associated binding protein 2)
- Grap2 (GRB2-related adaptor protein 2)
- Grb2 (growth factor receptor bound protein 2)
- Hras (HRas proto-oncogene, GTPase)
- Ikbkb (inhibitor of nuclear factor kappa B kinase subunit beta)
- Ikbkg (inhibitor of nuclear factor kappa B kinase regulatory subunit gamma)
- Itk (IL2-inducible T-cell kinase)
- Kras (KRAS proto-oncogene, GTPase)
- Lat (linker for activation of T cells)
- Lck (LCK proto-oncogene, Src family tyrosine kinase)
- Lcp2 (lymphocyte cytosolic protein 2)
- Malt1 (MALT1 paracaspase)
- Map3k14 (mitogen-activated protein kinase kinase kinase 14)
- Map3k8 (mitogen-activated protein kinase kinase kinase 8)
- Map4k1 (mitogen activated protein kinase kinase kinase kinase 1)
- Nck1 (NCK adaptor protein 1)
- Nras (NRAS proto-oncogene, GTPase)
- Orai1 (ORAI calcium release-activated calcium modulator 1)
- Pdpk1 (3-phosphoinositide dependent protein kinase-1)
- Plcg1 (phospholipase C, gamma 1)
- Prkca (protein kinase C, alpha)
- Prkcb (protein kinase C, beta)
- Prkce (protein kinase C, epsilon)
- Prkcq (protein kinase C, theta)
- Pten (phosphatase and tensin homolog)
- Ptpn11 (protein tyrosine phosphatase, non-receptor type 11)
- Ptpn6 (protein tyrosine phosphatase, non-receptor type 6)
- Ptprc (protein tyrosine phosphatase, receptor type, C)
- Rap1a (RAP1A, member of RAS oncogene family)
- Rasgrp1 (RAS guanyl releasing protein 1)
- Rasgrp2 (RAS guanyl releasing protein 2)
- Rassf5 (Ras association domain family member 5)
- RT1-Da (RT1 class II, locus Da)
- Sh3bp2 (SH3-domain binding protein 2)
- Shc1 (SHC adaptor protein 1)
- Sla2 (Src-like-adaptor 2)
- Sos1 (SOS Ras/Rac guanine nucleotide exchange factor 1)
- Stim1 (stromal interaction molecule 1)
- Stk39 (serine threonine kinase 39)
- Traf6 (TNF receptor associated factor 6)
- Trpv6 (transient receptor potential cation channel, subfamily V, member 6)
- Vav1 (vav guanine nucleotide exchange factor 1)
- Zap70 (zeta chain of T cell receptor associated protein kinase 70)
